Organism: Aspergillus nidulans FGSC A4
Source: Gene Ontology annotations
Aspect: biological process
Evidence codes: IBA biological aspect of ancestor; IEA electronic annotation

Genes annotated directly (3):
- ANIA_10640 (putative cyclin): involved in, IBA
- ANIA_06312 (CTD kinase subunit gamma): involved in, IEA
- ANIA_04981 (protein pchA): involved in, IBA

Further genes annotated to more specific terms (13):
- ANIA_04861
- spt4
- rpt4 (proteasome regulatory particle base subunit RPT4)
- nap1 (histone chaperone NAP1)
- gcnE (histone acetyltransferase GCN5)
- ANIA_05894 (CDC73 C-terminal domain-containing protein)
- ANIA_08190 (protein stk47)
- ccr4
- ANIA_06988 (proteasome regulatory particle base subunit RPT6)
- esa1
- spt6 (chromatin-remodeling histone chaperone SPT6)
- asf1 (protein asf1)
- kin28 (TFIIH complex serine/threonine-protein kinase subunit KIN28)

GO term: positive regulation of DNA-templated transcription, elongation
Any process that activates or increases the frequency, rate or extent of transcription elongation, the extension of an RNA molecule after transcription initiation and promoter clearance by the addition of ribonucleotides catalyzed by a DNA-dependent RNA polymerase.
Identifier: GO:0032786
Synonyms: positive regulation of DNA-dependent transcription, elongation; positive regulation of transcription elongation, DNA-dependent
Parent terms: is a regulation of DNA-templated transcription elongation; is a positive regulation of DNA-templated transcription
Regulates: positively regulates DNA-templated transcription elongation
Child terms with annotated genes: positive regulation of transcription elongation by RNA polymerase II (13); positive regulation of transcription elongation by RNA polymerase I (1)
